intermembrane lipid transfer
Nakaseomyces glabratus CBS 138, Gene Ontology annotations

The transport of lipids between membranes in which a lipid molecule is transported through an aqueous phase from the outer leaflet of a donor membrane to the outer leaflet of an acceptor membrane. This process does not require metabolic energy and can be either spontaneous or mediated by lipid transfer proteins (LTPs).

Identifier: GO:0120009
Parent terms: is a lipid transport; is a membrane organization
Aspect: biological process
Evidence codes: IEA electronic annotation

Genes annotated directly (1):
- CAGL0J10450g: acts upstream of or within, IEA
